Disease: Leigh Disease
Species: Homo sapiens
Database: DisGeNET, all sources
UMLS: C0023264
Class: Disease or Syndrome

Score 0.3 or more (47):
NDUFS4 SURF1 COX15 SDHA BCS1L NDUFS3 NDUFS8 COX10 TACO1 NDUFS7 SCO2 NDUFA2 NDUFS1 PET100 NDUFA10 NDUFA12 MT-ATP6 NDUFA9 MT-ND3 MT-ND5 MT-ND6 ECHS1 NDUFAF6 IARS2 FOXRED1
NDUFAF2 LRPPRC SLC19A3 NDUFS2 NDUFV1 POLG DLD NDUFA1 NDUFV2 PDHA1 PTCD3 PDSS2 NARS2 GFM2 GFM1 SUCLG1 SUCLA2 FARS2 ETHE1 UQCRQ TTC19 PET117

Score 0.1 to 0.3 (15):
SOD2, PARL, MT-ND4, MTFMT, MT-ND1, MT-CO3, MT-TW, MT-ND2, MRPS34, MT-CYB, MT-TK, MT-TL1, MT-TV, CUTC, EME2

Score below 0.1, mostly text-mined (82):
- ATP5F1E (ATP synthase F1 subunit epsilon)
- COX8A (cytochrome c oxidase subunit 8A)
- CPOX (coproporphyrinogen oxidase)
- NPTX2 (neuronal pentraxin 2)
- PTPN11 (protein tyrosine phosphatase non-receptor type 11)
- COX5A (cytochrome c oxidase subunit 5A)
- TFPI (tissue factor pathway inhibitor)
- TYRP1 (tyrosinase related protein 1)
- PDHX (pyruvate dehydrogenase complex component X)
- TBPL1 (TATA-box binding protein like 1)
- HIBCH (3-hydroxyisobutyryl-CoA hydrolase)
- PDP1 (pyruvate dehydrogenase phosphatase catalytic subunit 1)
- SLC25A46 (solute carrier family 25 member 46)
- CDSN (corneodesmosin)
- MT-ATP8 (mitochondrially encoded ATP synthase 8)
- MT-CO1 (mitochondrially encoded cytochrome c oxidase I)
- VTN (vitronectin)
- NDUFAF5 (NADH:ubiquinone oxidoreductase complex assembly factor 5)
- MTRFR (mitochondrial translation release factor in rescue)
- SDHAF1 (succinate dehydrogenase complex assembly factor 1)
- ABCA4 (ATP binding cassette subfamily A member 4)
- ADAR (adenosine deaminase RNA specific)
- ATP5PF (ATP synthase peripheral stalk subunit F6)
- COX4I1 (cytochrome c oxidase subunit 4I1)
- CRAT (carnitine O-acetyltransferase)
- ATN1 (atrophin 1)
- TYMP (thymidine phosphorylase)
- EDN1 (endothelin 1)
- FXN (frataxin)
- MTOR (mechanistic target of rapamycin kinase)
- GH1 (growth hormone 1)
- GHR (growth hormone receptor)
- GNA12 (G protein subunit alpha 12)
- MSH6 (mutS homolog 6)
- LAMA2 (laminin subunit alpha 2)
- KITLG (KIT ligand)
- MRC1 (mannose receptor C-type 1)
- ABCC1 (ATP binding cassette subfamily C member 1 (ABCC1 blood group))
- MSH2 (mutS homolog 2)
- RNR2 (RNA, ribosomal 45S cluster 2)
- NDUFA5 (NADH:ubiquinone oxidoreductase subunit A5)
- NDUFS6 (NADH:ubiquinone oxidoreductase subunit S6)
- NF1 (neurofibromin 1)
- OGDH (oxoglutarate dehydrogenase)
- PDHB (pyruvate dehydrogenase E1 subunit beta)
- PGD (phosphogluconate dehydrogenase)
- PMS2 (PMS1 homolog 2, mismatch repair system component)
- RANBP2 (RAN binding protein 2)
- RPS6KB1 (ribosomal protein S6 kinase B1)
- SDHB (succinate dehydrogenase complex iron sulfur subunit B)
- SRSF2 (serine and arginine rich splicing factor 2)
- TKT (transketolase)
- TNF (tumor necrosis factor)
- TXNRD1 (thioredoxin reductase 1)
- HSD17B6 (hydroxysteroid 17-beta dehydrogenase 6)
- URI1 (URI1 prefoldin like chaperone)
- GYG2 (glycogenin 2)
- FARP2 (FERM, ARH/RhoGEF and pleckstrin domain protein 2)
- TSFM (Ts translation elongation factor, mitochondrial)
- LIAS (lipoic acid synthetase)
- ATP11A (ATPase phospholipid transporting 11A)
- MTO1 (mitochondrial tRNA translation optimization 1)
- NDUFAF3 (NADH:ubiquinone oxidoreductase complex assembly factor 3)
- TPK1 (thiamin pyrophosphokinase 1)
- NDUFAF4 (NADH:ubiquinone oxidoreductase complex assembly factor 4)
- COQ4 (coenzyme Q4)
- TIMMDC1 (translocase of inner mitochondrial membrane domain containing 1)
- LIPT1 (lipoyltransferase 1)
- TRMU (tRNA mitochondrial 2-thiouridylase)
- EMC3 (ER membrane protein complex subunit 3)
- COQ8A (coenzyme Q8A)
- KIDINS220 (kinase D interacting substrate 220)
- SLC25A19 (solute carrier family 25 member 19)
- SLC39A8 (solute carrier family 39 member 8)
- MARCKSL1 (MARCKS like 1)
- WLS (Wnt ligand secretion mediator)
- PANK2 (pantothenate kinase 2)
- C19orf12 (chromosome 19 open reading frame 12)
- GTPBP3 (GTP binding protein 3, mitochondrial)
- ATP5MK (ATP synthase membrane subunit k)
- PNPT1 (polyribonucleotide nucleotidyltransferase 1)
- LINC01672 (long independently transcribed non-coding RNA 1672)
